# positive regulation of alpha-beta T cell differentiation (GO:0046638)

Organism: Mus musculus
Source: miEAA, GO Annotations indirect mature

microRNAs (24):
mmu-miR-466k, mmu-miR-133a-3p, mmu-miR-669o-3p, mmu-miR-344d-3p, mmu-miR-466i-5p, mmu-miR-687, mmu-miR-344e-3p, mmu-miR-31-5p, mmu-miR-155-5p, mmu-miR-669a-3p, mmu-miR-126a-5p, mmu-miR-1264-3p, mmu-miR-3963, mmu-miR-466l-5p, mmu-miR-466d-5p, mmu-miR-17-5p, mmu-miR-467h, mmu-miR-124-3p, mmu-miR-1912-3p, mmu-miR-210-3p, mmu-miR-467e-5p, mmu-miR-410-3p, mmu-miR-669a-3-3p, mmu-miR-425-5p
